C8orf74 (Homo sapiens): relations recorded in curated interaction databases

C8orf74 interacts with FGFR2 (IntAct/BioGRID) [PMID 26186194, 28514442, 33961781]; KDM1A (IntAct/BioGRID) [PMID 23455924]; MORN2 (IntAct/BioGRID) [PMID 26186194, 28514442, 33961781]; PRMT6 (IntAct/BioGRID) [PMID 23455924]; SUV39H1 (IntAct/BioGRID) [PMID 23455924]; SUV39H2 (IntAct/BioGRID) [PMID 23455924]; TMEM259 (BioGRID) [PMID 26186194]; TRIM54 (IntAct/BioGRID) [PMID 31391242]; TRIM55 (IntAct/BioGRID) [PMID 31391242]; TRIM63 (IntAct/BioGRID) [PMID 31391242]; ZNF655 (IntAct/BioGRID) [PMID 32296183].